Organism: Rattus norvegicus
Source: SMPDB, Enrichment Map gene sets
Note: members projected from human orthologs

Genes (3):
Ace, Agt, Ren

Pathway: Moexipril Action Pathway
Identifier: SMP0000151
